# sphingoid biosynthetic process

Organism: Candida albicans SC5314
Source: Gene Ontology annotations
Aspect: biological process
Evidence codes: IBA biological aspect of ancestor

The chemical reactions and pathways resulting in the formation of sphingoids, any of a class of compounds comprising sphinganine and its homologues and stereoisomers, and derivatives of these compounds.

Genes annotated directly (1):
- SUR2 (sphingosine hydroxylase): involved in, IBA

Further genes annotated to more specific terms (5):
- LCB4 (sphinganine kinase)
- LCB2 (serine C-palmitoyltransferase)
- DES1 (Des1p)
- CAALFM_C401090CA (uncharacterized protein)
- CAALFM_CR08640CA (serine C-palmitoyltransferase)

Identifier: GO:0046520
Synonyms: sphingoid anabolism; sphingoid biosynthesis; sphingoid formation; sphingoid synthesis
Parent terms: is a sphingolipid biosynthetic process; is a sphingoid metabolic process
Child terms with annotated genes: sphingosine biosynthetic process (5)
